regulation of translational termination
Caenorhabditis elegans, Gene Ontology annotations

Any process that modulates the frequency, rate or extent of translational termination.

Identifier: GO:0006449
Parent terms: is a regulation of translation; is a regulation of protein-containing complex disassembly
Regulates: regulates translational termination
Child terms with annotated genes: positive regulation of translational termination (1)
Aspect: biological process
Evidence codes: IBA biological aspect of ancestor

Genes annotated directly (1):
- C17G10.1 (uS12 prolyl 3-hydroxylase): involved in, IBA

Further genes annotated to more specific terms (1):
- jmjd-4 (Jumonji domain-containing protein 4)
